C21orf58 (Homo sapiens): relations recorded in MSigDB transcription factor motif sets

C21orf58 has its expression controlled by AHR; MAZ; MEIS1; MYB; NRF1; SP1; YY1.